Organism: Homo sapiens
Source: DSigDB
Evidence: text mining of abstracts

Genes named with it (44):
- CUBN (cubilin): PMID 24533076, 23274132, 25052491, 25052491, 23390341, 23390341
- TRAPPC9 (trafficking protein particle complex subunit 9): PMID 21563680, 20206567, 21868809, 22617187, 22982439, 23776388
- MTRR (5-methyltetrahydrofolate-homocysteine methyltransferase reductase): PMID 22034983, 22005284, 20082058, 20955826, 20955826, 22961839
- CD320 (CD320 molecule): PMID 24015289, 23603833, 23049711, 24122983, 22607050, 21312325
- LMBRD1 (LMBR1 domain containing 1): PMID 23776111, 20446115, 22065268, 22922874, 22922874, 20127417
- FLT3LG (fms related receptor tyrosine kinase 3 ligand): PMID 20074387, 22957902, 21608439, 23793871, 22185800, 24083040
- ALB (albumin): PMID 21705783, 20158555, 20972285, 22111819, 21457771, 20740364
- MMUT (methylmalonyl-CoA mutase): PMID 23776111, 23402785, 21604717, 22661206, 24957894, 20379701
- PTH (parathyroid hormone): PMID 20676649, 23223697, 19946695, 23617958, 22153539, 22179702
- F9 (coagulation factor IX): PMID 20553774, 20656399, 23406661, 22898630, 25052608, 23193816
- PITX1 (paired like homeodomain 1): PMID 22398068, 22122816, 20191257, 23095712, 23471541, 21766512
- LEP (leptin): PMID 24286295, 22105725, 25059801, 22460264, 23735822
- POMC (proopiomelanocortin): PMID 20206567, 24810877, 24341307, 23735822, 23735822
- CYREN (cell cycle regulator of NHEJ): PMID 24857760, 24155983, 21553339, 24904408, 24469885, 23996222
- SLC7A1 (solute carrier family 7 member 1): PMID 24426023, 22893049, 23778335, 24818025, 21633959
- TNF (tumor necrosis factor): PMID 23401564, 23031430, 23031430, 22295503, 20110595, 22715660
- TTR (transthyretin): PMID 24122661, 21978499, 22033193, 20464396, 22898630, 22230271
- ATP8A2 (ATPase phospholipid transporting 8A2): PMID 20677021, 24336938, 21604717, 23513227, 23148601, 24229359
- VIPR1 (vasoactive intestinal peptide receptor 1): PMID 23964388, 24008152, 24491700, 23071934, 24122983, 24122983
- CBLIF (cobalamin binding intrinsic factor): PMID 24613108, 23274574, 23302349, 21867658, 23274132, 20925249
- BBS9 (Bardet-Biedl syndrome 9): PMID 24000743, 25053103, 21432861, 24631661, 23148104
- MTHFR (methylenetetrahydrofolate reductase): PMID 22303578, 24906854, 23049711, 23695205, 20012180, 23508410
- SLC19A1 (solute carrier family 19 member 1): PMID 22076116, 21681722, 24995314, 24554143, 24554143, 23934182
- INS (insulin): PMID 20379601, 23071934, 22229957, 23807201, 24162586, 19834315
- F3 (coagulation factor III, tissue factor): PMID 23479750, 21455261, 23534944, 24338514, 20656399, 21556950
- PDXP (pyridoxal phosphatase): PMID 21463750, 23907430, 24376761, 23935367, 21435400, 23984351
- HSD11B1 (hydroxysteroid 11-beta dehydrogenase 1): PMID 22355947, 21681161, 21156318, 20398433, 23547829, 24677823
- TNFAIP1 (TNF alpha induced protein 1): PMID 24736677, 23924851, 21995605, 23746879, 23237337, 22642072
- ATP4A (ATPase H+/K+ transporting subunit alpha): PMID 21688116, 23800385, 24908957, 22295503, 23293228, 24124705
- SIRT1 (sirtuin 1): PMID 23415654, 23519122, 24552105, 23999818, 21633959
- APOE (apolipoprotein E): PMID 21709613, 20956786, 20110595, 24961717, 20198932
- NGF (nerve growth factor): PMID 21736941, 23845215, 23415654, 24462543, 22146060, 23735822
- LDHA (lactate dehydrogenase A): PMID 21681161, 21111562, 21568141, 24697126, 23842487, 22499054
- PAGR1 (PAXIP1 associated glutamate rich protein 1): PMID 21448537, 20505848, 21568141, 24776735, 22105725, 21502826
- MMACHC (metabolism of cobalamin associated C): PMID 20219402, 21071249, 24889031, 20632110, 21748409, 24011988
- PLXNA3 (plexin A3): PMID 20648045, 21678004, 20814760, 23892832, 24244281, 23778335
- IL6 (interleukin 6): PMID 20411330, 21681161, 20834026, 22295503, 20110595, 24749811
- PRDX2 (peroxiredoxin 2): PMID 20657646, 20882639, 19847921, 24290881, 21599645, 24014541
- GPX1 (glutathione peroxidase 1): PMID 23622878, 22595450, 21767397, 21199330, 24818025
- HBB (hemoglobin subunit beta): PMID 24256995, 23765513, 24926257, 23812509, 21623649, 21455261
- DDR2 (discoidin domain receptor tyrosine kinase 2): PMID 22456774, 21179697, 21179697, 23592779, 23592779
- CBL (Cbl proto-oncogene): PMID 21952034, 24749811, 24587285, 24587285, 21633959
- MPO (myeloperoxidase): PMID 22870353, 23295621, 21955223, 24401542, 23130284, 24808980
- MTR (5-methyltetrahydrofolate-homocysteine methyltransferase): PMID 23776111, 23402785, 24957894, 21114891, 23060551, 24587374

Compound: vitamin B12
